Organism: Rattus norvegicus
Source: Rat Genome Database disease ontology annotations
Evidence codes: ISO sequence orthology

Genes annotated directly (7):
- Irak4 (interleukin-1 receptor-associated kinase 4): susceptibility, ISO PMID:19254290
- Il17a (interleukin 17A): ISO PMID:24141678
- Dennd1b (DENN domain containing 1B): ISO PMID:28668455
- Npsr1 (neuropeptide S receptor 1): ISO PMID:15710598
- Havcr1 (hepatitis A virus cellular receptor 1): ISO from ClinVar
- Il4r (interleukin 4 receptor): ISO from ClinVar PMID:25741868
- Il21r (interleukin 21 receptor): ISO from ClinVar PMID:25741868

Disease: Ige Responsiveness, Atopic
Identifier: DOID:9008727
Synonyms: IGEL; IgE, LEVEL OF; IGER; Ige Response Underlying Allergic Asthma and Rhinitis
Parent terms: is a respiratory allergy
